Organism: Homo sapiens
Source: Gene Ontology annotations
Aspect: biological process
Evidence codes: IDA direct assay

Genes annotated directly (1):
- CAPRIN1 (cell cycle associated protein 1): involved in, IDA PMID:31439799

Further genes annotated to more specific terms (1):
- EIF4ENIF1 (eukaryotic translation initiation factor 4E nuclear import factor 1)

GO term: regulation of deadenylation-dependent decapping of nuclear-transcribed mRNA
Any process that modulates the frequency, rate or extent of deadenylation-dependent decapping of nuclear-transcribed mRNA.
Identifier: GO:0106288
Parent terms: is a regulation of mRNA catabolic process
Regulates: regulates deadenylation-dependent decapping of nuclear-transcribed mRNA
Child terms with annotated genes: negative regulation of deadenylation-dependent decapping of nuclear-transcribed mRNA (1)
